Organism: Gallus gallus
Source: Gene Ontology annotations
Aspect: biological process
Evidence codes: IEA electronic annotation; ISS sequence or structural similarity

Genes annotated directly (1):
- EGFR (epidermal growth factor receptor): involved in, ISS

Genes annotated directly: involved in, IEA (9):
- EP300 (E1A binding protein p300)
- APP (amyloid beta precursor protein)
- S100B (S100 calcium binding protein B)
- A0A8V0Z3J2
- PSEN1 (presenilin 1)
- APLP2 (amyloid beta precursor like protein 2)
- GRIN2A (glutamate ionotropic receptor NMDA type subunit 2A)
- B2M (beta-2-microglobulin)
- EPHB2 (EPH receptor B2)

Further genes annotated to more specific terms (51):
A0A8V0XVE9 ADCY3 ARC ATAD1 ATXN1 ATXN1L BLOC1S6 CAMK2N1 CAMK4 CHRD CHRNB2 CNTNAP2 COX16 CPEB3 CUX2 DEAF1 DRD2 EGR1 EIF4EBP2 EN1 FGF13 FOXB1 FOXO6 GHSR GRIN2B
GUCY2D HTT LGMN LOC101748577 MAP1A NETO1 NOG NRXN1 NRXN3 NTRK2 PLCB1 PLK2 PLN PTN RAPGEF3 RELN RGS14 SHANK2 SHANK3 SLC1A1 SLC8A2 STRA6 SYNJ1 SYNPO SYT11
SYT4

GO term: learning or memory
The acquisition and processing of information and/or the storage and retrieval of this information over time.
Identifier: GO:0007611
Parent terms: is a behavior; is a cognition
Child terms with annotated genes: learning (36); memory (31); learned vocalization behavior or vocal learning (3)
